Organism: Homo sapiens
Source: ChEA3 tissue library, innate immunity
Content: genes co-expressed with the factor in samples of this tissue

Co-expressed genes (300):
STK3, ZNF101, NXF1, SOCS2, WHAMM, FBXO48, GDNF, AP1S3, TTC7B, CECR7, ADGRG2, USP29, SH2D3A, SLC28A2, SLC1A6, KLF5, PLAGL1, LYRM1, GGT6, CATSPERB, AL354822.1, KIAA2012, C2orf92, TMEM213, KCTD21,
NFX1, FBXL18, LRCH3, TPH2, SMIM31, KLF2P4, SLC25A45, SLC36A2, SNX15, MS4A2, ADPRH, C4orf36, RHD, DDX52, FZD5, ITIH5, CDKL5, ITGA10, FAM221A, NANOG, AC017081.1, AC017081.3, PRND, MYO3B, TEX11,
CA6, RPLP0P2, NOS1, ZNF774, CCNYL1, GCNT3, POC1B, MYLK3, PKD1L2, TPTE2P2, CYP4F8, GTF2IP7, FAM153B, STARD5, PPP1R13B, BCL2L15, AP4S1, RP11-308D16.2, PLPP2, CEACAM22P, SPMIP5, LGSN, WDR93, RP11-286N22.8, NIBAN1,
ADIPOQ, HNRNPA1P40, GOSR1, TYW5, RP11-10O17.1, PDE12, PPP1R15B, CYP4F3, ARID3A, ZNF620, TAF8, DNAH3, CFAP69, CYP20A1, MIA2, HSD17B2, GPLD1, PDZD7, TDRD7, CFLAR, INO80C, WHAMMP3, RP5-961K14.2, CPN2, PEX26,
TRIM56, TMEM41A, FLJ42102, L2HGDH, TRAF1, PRICKLE3, RP11-347J14.4, FUT1, ZNF440, TTC6, CNKSR3, CX3CL1, WDR86, TMEM78, TRIM41, EMP2, NOCT, AC073065.3, ZAN, PPM1K, GCNT4, SYPL2, CYP17A1, ONECUT3, SLC22A20P,
LRRC32, TRIM72, TOP3A, HINFP, STAP2, ZNF506, ASPA, CD274, SSUH2, AGAP5, NPFFR1, SLCO5A1, RC3H1, OR11A1, MICA, SLC9A4, CLCF1, REL, RP11-77H9.1, CEP164P1, CATSPERG, DENND2C, ANKRD30B, ZNF788P, UNC45B,
PCDHB1, DCP1A, CES3, ZNF26, HERPUD2, SAG, POU6F2, MYO15A, HYKK, AIM2, XKR9, CASZ1, MAGEA10, TARM1, PLS1, AC007040.11, ZNF585B, FAM90A24, OR2A7, SLC26A4, RP11-209M4.1, CASP7, GYG2P1, BATF3, SLC19A3,
TMEM39A, CBX4, CYP3A5, H2BC26, PABPC1P11, RP1-76C18.1, KLRD1, PLA2G4E, AKR1B15, CYB5A, RP11-153I24.5, CDK12, LDHAL6CP, SLC24A2, ABCA9, GOLGA2P5, PCBD2, AC008686.1, LRRC57, FASTKD5, PLA2R1, CD40, ZNF835, TCF23, KCNB1,
STRIP2, MYH7B, FAM74A4, BLOC1S3, MYH14, EFCAB5, CGAS, SCRG1, MLANA, RP11-307A17.2, LIPH, SYTL4, CTD-2521M24.4, L3MBTL4, P2RX7, AC156455.2, C1orf167, MIER1, ZNF442, ECHDC2, PGM5P2, MT-CYB, ZNF19, NEK5, MMAA,
TNFAIP2, GPX2, TPRXL, SLC35D4, UBTFL9, FCRL5, BMAL2, GTF2IP13, RHBDL2, BAZ2A, MGAT4C, PAK4, TSACC, NKX3-1, KCNJ14, CTD-2542C24.2, AARD, GPR157, UBE2Q2P1, HTN1, ASB8, RP5-1063M23.3, RPS6KA5, RP11-586D19.1, MRPS17P1,
CLN5, SPINK9, CHST12, RDH13, MCF2L2, PROSER3, HELB, ZNF527, TMPRSS4, PDE4C, DFFB, ETV3, RP11-358L22.2, RP5-994D16.11, GSDMB, ARAP2, RP11-111M22.2, LA16C-431H6.6, SLC30A7, ART4, RP11-726G1.1, SPDYE2B, RP11-749H20.3, WNT1, CTD-2179L22.1,
BORCS8, TOGARAM2, HNRNPA1P54, ZRSR2P1, PTCHD1, SCLY, IL7, TMC2, DMAC2L, RGR, RP11-346I3.2, PPARA, PRSS40A, PGBD4, RPS11P6, FFAR1, HSD17B13, FAM228B, NPAS2, FADS3, BCO2, CA5A, CLDN4, RP11-628J14.1, RNF207

Transcription factor: GRHL1 (grainyhead like transcription factor 1)
